# Heteronymous hemianopia

Organism: Homo sapiens
Source: Human Phenotype Ontology gene annotations

Genes with this phenotype in their diseases (3):
- AIP (AHR interacting HSP90 co-chaperone): Prolactinoma (ORPHA:2965, occasional)
- CDH23 (cadherin related 23): TSH-secreting pituitary adenoma (ORPHA:91347, occasional); Prolactinoma (ORPHA:2965, occasional)
- MEN1 (menin 1): Prolactinoma (ORPHA:2965, occasional)

Further genes annotated to more specific terms (13):
TERT, SMARCE1, BAP1, BRAF, NF2, CTNNB1, SMARCB1, SUFU, PIK3CA, AKT1, SMO, TRAF7, PDGFB

Identifier: HP:0030517
Synonyms: Heteronymous hemianopsia
Parent terms: is a Hemianopia
Child terms with annotated genes: Bitemporal hemianopia (16)
